Set: E2F6
Species: Homo sapiens
Database: Harmonizome dataset JASPAR Predicted Human Transcription Factor Targets 2025
Description: E2F transcription factor 6. This gene encodes a member of a family of transcription factors that play a crucial role in the control of the cell cycle. The protein encoded by this gene lacks the transactivation and tumor suppressor protein association domains found in other family members, and contains a modular suppression domain that functions in the inhibition of transcription. It interacts in a complex with chromatin modifying factors. There are pseudogenes for this gene on chromosomes 22 and X. Alternative splicing results in multiple transcript variants. [provided by RefSeq, May 2013] (NCBI Entrez Gene Database, 1876)
Link: https://ncbi.nlm.nih.gov/gene/1876
Set type: transcription factor
Association: target gene-transcription factor associations predicted using known transcription factor binding site motifs
Measurement: association by computational motif search

Genes (2500):
H4C15, CPLX1, SLC39A13-AS1, LEPROT, LMBR1, PPP2R5C, RNF213, KCNK15, PLPP2, SCNN1G, SYCE3, SERPINF2, FA2H, ZNF395, BAIAP2L1, LHFPL3, KIFC2, WDR45B, TAF4, RBPMS2, PRKD2, CARD19, CAMK2G, FOXK1, PLCXD1,
ZBTB7B, H3C13, PHF7, NOVA1, TMEM240, TXN2, KAT6A, SLC66A3, LRP5, RANBP9, LDB2, TRAPPC9, ZFP41, ELF4, DENR, CAMK2N2, LRIG1, CCDC110, SIGLEC15, ING3, POU2F1, CAMK2N1, RNASEH1, BHLHA15, CHEK2,
CAMK1D, NR1H2, SOWAHC, ARPIN-AP3S2, REV3L, R3HDM4, USP34, ARRDC1, GRTP1, KIF13B, CSNK2A2, SAMD14, RORA, LRRC4B, TMEM163, TEAD3, PRDM15, GRID1, TCEA2, AZIN2, IQUB, UCMA, TMEM132C, SEPTIN10, MAP3K15,
LINC02893, UPP2, AKT3, SUMO2, GDNF, B4GALT5, XAGE1A, SLC25A1, KCNQ1, ATXN2, BMP1, EPHB4, NUDT14, ZFPM1, LTBP3, SCMH1, NOVA2, ZNF511-PRAP1, MYO19, DENND10, SRMS, SLCO2B1, LIN9, SOX18, RAB22A,
H3C7, ADCY8, ZFP28, CHSY3, PRKCSH, PKN1, ADAMTS2, PDZD2, UBR5, STK39, COMMD3-BMI1, CACNG4, STK24, ASMTL, SMURF2, CCNI, CIMAP1A, TIMP2, GSDMA, SMURF1, FOXF1, SHISA7, RNF103, HOXD13, PHF21A,
CDH24, CLSTN1, ULK1, ALPK3, ENTREP2, PDE8B, RNASE7, TOX2, PIANP, SKIL, DNER, PTPN12, AXIN1, MAP3K21, TRIM17, SALL3, FBXO11, CLMN, SLC2A4RG, UBL4A, CTNNBIP1, RFLNA, SLC12A7, PABIR2, PKDCC,
ACVR1, VAV1, FUOM, TARM1, PIWIL1, RNFT2, SLC1A4, CAMTA1, CUEDC1, PEMT, NETO1, ACBD4, SLC25A6, ZFYVE28, HEBP1, KREMEN2, TTYH3, AGRN, SPRN, ZNF641, TSPYL2, FOXC1, TMEM121B, CLCN2, NKX2-2,
CSTB, PDLIM7, CCNF, XKR5, TRABD2B, ETF1, GRIK5, KALRN, ZSWIM9, METRNL, BEND5, PKMYT1, CDC42BPB, CRHR1, PURG, WRN, INHBB, CD99, ARPC4-TTLL3, ZCCHC10, MED13L, AK1, SPRING1, POLR2J3, AIF1L,
TVP23C-CDRT4, TWSG1, LPCAT1, MRPS34, INSR, CHD6, EVA1B, SP3, TMEM221, TGFB1, POLR1D, HID1, CFAP99, GNA13, MYO1E, VEZF1, UBE2L5, MRPL23, OPN1MW3, MYB, RGS12, TRPM5, CTCFL, B4GALT1, FZD10,
KCNH3, TPGS1, NCOA1, SLC45A4, AMMECR1L, RUNX1, TESMIN, CITED4, ZIC5, LUZP4, DYNC1LI1, AGO2, RTL5, PCDH10, TMEM276, CDH23, FBXL4, SERTAD2, ZBTB24, CRB2, RPL15, KHDRBS3, FBXL17, SCO2, METAP1,
KMT2C, BCORL1, JAZF1, DVL1, PDE9A, CCDC112, NPHP3, CNNM4, AIFM2, TARS3, YARS1, FZD7, MAP1S, PHRF1, ENAH, TCTA, NXN, SERTAD4, ZC3H4, GALP, EPOP, NELFB, HOXC9, NR1D2, ELAPOR2,
CNIH3, ZFP36L2, DUSP8, MED15, NHSL1, SHANK1, PLXND1, PDZD4, FAM81A, MEX3D, TSC22D1, USP25, ARHGEF1, DIRAS1, ZNF384, ELOF1, CDC25B, WWC3, PAPPA, RNF228, HNRNPL, ADCY2, WDFY1, STRN, NPPC,
PXDN, B3GNT8, NDRG2, CCDC92B, ZDHHC14, AFG3L2, MLLT1, ACAP2, NR6A1, GPC1, KDM2A, VSTM2L, ADNP, SMAD2, FOXF2, NR2F6, MROH1, AGAP1, DRAP1, RTL4, HOMER2, MXD4, SLIT3, MARCHF4, NGFR,
ENTPD2, TMEM65, PPAN-P2RY11, HOXD10, FAM174C, CAPZB, LRFN4, MEIS3, GSKIP, UAP1L1, WDR47, IRF2BP2, PPP2R2C, FZR1, INAFM1, ANKRD9, EPHA1, GAREM2, ACOT7, D2HGDH, TG, GNAQ, GATAD2B, LMNB2, H2AC11,
TSPY10, BOLA2B, TLCD3B, TFAP4, FAM120C, AUTS2, CHRM4, FXYD7, SPATA6, TELO2, GNB1, ST8SIA2, PREX1, EOLA2, RSF1, AFMID, ZNF318, KCNK9, CMBL, TET3, PIGZ, CDAN1, ENPP1, SESTD1, SMG6,
RNF170, LIN7A, NKX1-1, TUT4, LONP1, MSI1, ENPP6, TMEM164, CCNK, PLPPR3, ZNRF3, ZNF761, GPRIN1, RPL7, ZBTB34, PITPNM2, BCL2, GDF6, SLC18A3, CCDC122, USP48, DLG5, CDK9, SEC14L5, CTHRC1,
SBNO2, CENPB, GABBR2, ZNF367, PLD5, QTGAL, B3GAT1, PFKL, ALDOB, BACH2, PLCB3, PLAGL2, PWWP2B, SNAI3, CMTM4, PLCD3, ZFTA, ARHGAP12, SATB1, BRD1, ADCY7, TRAF3, DNPEP, PPP1R18, SLC25A29,
GNG8, SETD3, MTCL1, IHH, GRSF1, KLF4, SH3PXD2B, SDC3, DOCK6, PLXNB2, CYB5R3, IDNK, UNC13D, STAU1, SLC8A2, MMS19, KLF3, RGMA, KDSR, FCHSD2, EPS8L2, EPHB6, UBE2Z, FBXO2, CHAMP1,
ZXDC, ODAD1, DUSP2, ABTB1, LZTS1, SAMD1, CHRNA3, ICA1, ZBTB25, CFAP418, LLGL1, F8A3, JMJD7, JMJD7-PLA2G4B, SEMA3F, PABPC4, RASA2, CHRNA5, EEA1, TMEM120B, SLC7A1, PRICKLE4, CYB5R1, WNT4, FRMD1,
ENOSF1, PARD6B, FGD1, JRKL, PAWR, IGF1R, CIB2, IDH3A, TOR1AIP2, DNAJC5, ZNF83, AP5B1, NUBP2, TGFA, SHOX, USP32, PHKA2, TMEM259, PMEPA1, SLC19A1, OGFOD1, ACTN4, TK1, LRP12, TMEM179,
XKR6, CENPT, LPIN2, HS3ST5, PPP3CA, NR3C2, SLTM, WSB2, ARHGEF17, PRPSAP1, RIC8B, UBTD2, TP73, CCKBR, MSRB2, NPY4R2, ZNF142, AAMDC, CADPS2, SMIM10L2B, MAP3K3, KIF1C, NUTM2E, MAN1A1, ZNF28,
ALOX5, SMG9, GBX2, MAX, CBX7, FAM237A, POFUT1, NECAB2, TOB2, CASK, LDLR, DYNLL1, ANO7, PTGR3, F2R, PLIN4, NLRP4, IGF2BP3, GATA2, DEGS2, ARHGAP9, EIF4EBP1, HIPK2, INPP5E, GALNS,
TRPC5, VEGFC, NEMP1, TEX9, CUL3, TAS2R1, TSHZ3, MAN1C1, PODNL1, INPPL1, HPCAL4, TMA16, PEBP4, NDST2, KCNQ2, DSEL, CNOT6, APCDD1, CYFIP1, PCGF5, SND1, POGZ, PIP4P2, FZD2, CNKSR3,
TTC6, MYPOP, RAP1GAP, ZNF704, PTPN9, KHSRP, CMC1, WEE2, NECTIN2, ZNF865, TMEM253, GREB1L, PARD3, CANT1, CLBA1, PTPRA, MOGAT2, ATG2B, GABRD, DPF1, POGLUT3, NUP62, NRAS, KCNK1, SENP5,
CHCHD10, SEPSECS, ATRNL1, CHST2, UTF1, RNF126, STUB1, DUSP3, CYBC1, DHX34, EPS15, GNAZ, PAQR9, KIF12, ATP2B1, IQGAP1, ASPHD1, LIF, PINX1, NKIRAS1, KRTAP10-1, CPTP, CNOT4, BMP8B, RIMS4,
MMP11, CACNG8, THEMIS2, UBE2J2, SELENOO, COL8A2, KCNH6, EHMT1, MLLT6, GPHRA, RSPO3, FBXO33, FOXO6, NKX6-2, CFL2, B4GALNT3, C5, CNOT6L, LMNTD2, WWC2, LINC02762, PIK3R3, MAP4K2, FAM78B, FBN3,
KRTAP4-12, SPAG9, RBMXL1, KYAT3, HRURF, AS3MT, SPPL2A, PRTFDC1, RING1, NCS1, E2F8, ATL3, NCF1, MAP7, CRTAC1, MMAB, ST6GAL2, SAE1, ZMYM2, GPC4, ZNF48, PTPRT, ANKH, RAPH1, SLC6A8,
PRR29, PIERCE1, NEDD4, TTLL9, DUSP15, PPP2R5E, PCGF6, DDX59, CC2D1B, SETBP1, MED26, ZFP62, KDELR3, LRBA, CCM2, MAGEC1, FASN, PFN1, ANO10, FYN, PKIA, PRDM11, HS2ST1, GCSH, SLC4A7,
METAP2, ZNF320, POLR2H, TESK2, PTPN14, OSER1, PCNT, H1-0, TRAPPC3, CSTF3, CDH4, ZFR, GAPVD1, CPSF4L, SYT10, GCLM, STON1-GTF2A1L, USHBP1, SPNS1, FGFR3, ARHGAP8, ONECUT3, GSE1, TSPAN10, TMCC1,
KLHL1, KIAA1549L, CYP26C1, PRDM16, POLD1, DIAPH1, ZNF347, ATP5PF, FAM50A, GAS7, CERS6, STAC2, IRX5, PRR22, UQCC5, SACK1G, SRRM3, FGFR1, CEBPB, ZBTB44, TMEM52, RASA4B, PRR3, GREB1, BRINP1,
KIAA1549, DCAF12L1, INTS1, PRKCA, TBC1D10A, BRAT1, CDYL2, SH3D19, SLCO3A1, CCSAP, ATP6V1E2, WIPF1, AKR7A2, FAM131C, PKNOX1, MMP28, ZBTB21, EZR, SCAF4, BBLN, CXCR4, PRRX2, JADE3, PIGU, ANP32A,
WIF1, DCAF12L2, C2CD4C, NAT16, RCAN3, E2F1, DCTD, FMNL3, APPL1, SOBP, NACC2, SLC6A1, ZCCHC14, ZNF512B, BRD3, GOLGA8R, GOLGA8O, GOLGA8K, PPFIA3, TNRC6C, RTL8B, ZNF212, EDEM1, UBAP2, BBS2,
RADIL, MN1, HSPA8, MGAT4B, GNG4, STAG3, SEC14L2, ELOVL1, HOOK3, BLTP3B, SLC13A5, SLC25A23, KLF14, FAM47E-STBD1, PSME2, GNS, TBC1D30, CERK, RHEB, ABCA3, SLC2A10, PRKAA1, ZC3H7A, SALL1, F8A1,
F8A2, EEF2KMT, HLA-DMA, CARM1, FAM131B, MAP3K7, COBL, GDF7, NCOA6, SPPL3, PASD1, HOXC13, TRMT1L, SRCIN1, LRRC37A3, MMD2, RREB1, ABTB3, U2SURP, GLUL, RAB6A, SMOX, DENND11, AHCYL2, CALM3,
TADA2A, GOLGA2, SREBF2, ZNF888, ZNF160, DIP2C, ACTR1B, RAD21, VAMP2, PYGO1, GSDMD, CACNA2D4, MOB3A, STARD9, DPYSL5, CCDC42, TLE5, CBX2, RBMS1, RTN2, RHOG, LRRC73, UBTD1, PRSS27, KCTD1,
ARFGEF1, ACRBP, MCUR1, RRM2, PIK3R1, KRTAP10-5, SLC24A3, CCDC78, IL11, KCNA4, ATP13A2, VOPP1, TMEM131L, GOLGA6L1, ARL17B, AVPR1B, RAB28, TRMT2A, SMC1A, CCDC82, CRAT, CABP7, NOTCH2NLB, HOMER1, HNRNPR,
RNF175, RGS11, EFNB2, TXNDC16, MCM7, CHRFAM7A, NKX2-5, NPHS1, ENG, ENHO, NDUFC1, PLEKHA7, LRIG3, PABIR3, EIF4G3, PPFIA1, SHPK, CTNS, NFXL1, KEAP1, PSME1, SLITRK3, CTBS, STK4, NCKAP5L,
PANX2, MADCAM1, KLHL13, PCBP4, DOK5, MRPL4, B3GAT2, OPA3, MED6, DOCK7, USF3, KCNH8, RAB15, PPIA, ARHGEF3, ACTL6B, PRPF40A, GABBR1, ZNF836, IDH2, RAP2A, RHOC, PEX10, SERPINE2, AP3B2,
RASIP1, TENM1, AGFG2, DMRTC2, PALM, CCM2L, GSTZ1, ECD, MYDGF, CEP250, TPT1, SCD5, SLC5A3, HNRNPF, RIPK2, PPM1L, LRP11, ULBP2, EFNA2, RELA, AHCTF1, FBLN5, SRSF4, MAPK12, SRRM4,
GARIN5A, RPH3AL, CD164, ATP7B, SPINDOC, GFPT2, FXYD6-FXYD2, NECTIN4, TMEM38A, ZNHIT1, PPP4C, CDC50A, SEZ6, TMCO1, SLC22A3, COLEC12, SEMA5B, NRP1, BUB1B-PAK6, RASA4, GIGYF1, ALG11, LGALS7B, CNRIP1, MTSS2,
CYP26B1, ANKRD17, BCL11A, FOXO4, DOCK9, CEP131, PPP1CA, PLEKHG4B, LMNA, MEX3A, ANKRD44, KPNA3, TSPAN17, FBXL13, MICALL1, MBD6, MMD, NLGN2, TRAPPC10, IRX2, SMIM29, MPP3, GPR26, CCDC116, DIXDC1,
DCBLD2, GTF2A1, JAKMIP1, MCF2L, CDH22, ANO1, DOC2B, CDKN2C, PTPRJ, LRATD2, AGTPBP1, ESAM, KLHL27, CFAP43, BTBD6, ZSWIM4, PAFAH1B3, ACAA2, SLC35G5, ZNF827, CYP4F22, GDPD5, KLK1, MYH9, P4HA1,
SH3PXD2A, GRK5, ZNF699, PSCA, ANGPTL8, RXRB, CISH, ZMAT1, SNX6, MBTD1, PGAP1, TMEM276-ZFTRAF1, BAZ2A, KAT2B, DBNDD1, GALNT10, MPPED2, SRRM5, EPHX3, LY6H, LRRTM1, KRTAP10-3, ARRDC2, ZNF521, PNPLA6,
NKAIN1, YTHDF1, COL5A1, CARD11, IGF2BP2, PSIP1, IGSF9B, SDK1, INSYN1, PPP1R9B, PRR18, FOXD2, TPTE, PRKD3, GAS6, AK8, CADM4, SLC66A1, TTC7B, LCORL, ARHGAP35, MAGED4, FGF3, EIF3A, STX1B,
SEMA4D, JMJD1C, PLPP4, PHGDH, DLL4, SACK1F, MARCKSL1, PCBP3, ADAM19, CIROZ, FAF1, PPP4R1, CNTNAP1, HMCN2, GSDME, PGBD5, DPY19L1, POPDC1, ZNF618, AFF4, BRSK2, TMEM150C, CHD1, KIF17, IGSF21,
NUTF2, POU4F2, DNMT3B, KLHL32, SORCS1, CDON, FCHSD1, RYK, HHEX, NUDT8, DNAAF9, PURA, UBE2R2, MYO5A, ADGRB2, ELF2, CEP72, SYNJ1, MMGT1, TNFRSF13C, FLT4, ZDHHC17, MAN1A2, ACACA, ZNF319,
KLK13, PTGIS, MAPK9, ARHGAP42, B3GNT7, LOXL4, DENND4B, HECTD4, DMBX1, MAPK1, CORO1B, ZNF70, SOAT2, RASEF, EPS15L1, MARCHF10, KIF26A, TRIM37, TTL, NTNG2, CD24, EPN1, ATP2A3, FLYWCH2, AFDN,
CDKL5, NPRL3, EEIG1, DPYSL4, SH3KBP1, RBM38, NLRP3, FNDC10, SYPL1, SEC61A2, CAVIN1, KRT17, CD99L2, LRRC14, NOTCH1, NCOA4, ATP11B, MAP4, SGSM2, RRBP1, SLC33A2, RGS9BP, PRR35, PHOSPHO1, RASGEF1A,
ZNF677, EXD3, NOXA1, KDM7A, SLC27A4, NATD1, MAST3, URB1, KCNAB3, TCFL5, ADSS1, SOX3, GAB4, ARSD, VPS26C, PATL1, RGCC, GUCY1A2, DOCK11, HES4, NRTN, ALK, SLC43A1, ALDH9A1, CMPK2,
WASHC1, SKAP1, RANBP3, AMIGO2, MFHAS1, ANKHD1-EIF4EBP3, CCNE2, ZHX3, NIBAN1, PDS5A, SP5, HGSNAT, NUP54, PLA2G12A, LEMD2, GSC, ANK1, STRN3, ALDH4A1, ATAD3A, ATP9B, MPPE1, ATP6V0A2, FAM3B, SRGAP2B,
LRRC32, SPAG7, AQP12A, XPO5, OLFML2B, NPY, IRX1, HDAC10, OSBPL8, VPS18, CERS1, TANC1, RAB11FIP4, PAF1, CREB3L4, SMIM44, TRIM27, CYP24A1, SH3GLB2, BRD7, ZNF853, SH3BP2, SLC35E1, ZNF672, PDE1B,
SNTG2, ADAMTS7, CS, CHRDL2, ALKAL1, SELENOV, EXOC2, KLHL5, ALG5, MCRIP1, PRSS22, CAMK2D, IQSEC1, RAN, ERN1, HP1BP3, CDK2, SGPP2, WRAP73, MTRES1, RHBDL3, FGF18, MTURN, PROB1, MFGE8,
CHERP, TBC1D7, TUB, DPYSL2, CLCF1, ZNF726, VMAC, PPP1R1A, THAP11, EGR1, ESPL1, CPVL, CTDNEP1, ZNF579, DMWD, SRR, IL20RA, NOL4L, THAP12, SYCE1, CELSR1, DOCK5, FOXA2, TMEM151B, RNF38,
GPR176, RAI2, NBPF10, GPC2, CLIC3, SLC2A13, SLC25A40, AMER1, ZNFX1, AMPH, ABHD6, FHIP1A, ICOSLG, MEGF11, PRMT6, TBC1D5, EIF2B3, PTPRS, TMEM238, TRIM35, PTK2B, AGPAT2, ZFAND5, TSPAN9, KCNJ10,
ADRA2B, RDX, LRRC7, PRKCG, PRSS12, BRD9, TRIP13, CACNA2D1, PHIP, PGA3, PPARD, SHKBP1, CDHR3, CATSPERG, HACD4, PTP4A2, TRIM58, DTNBP1, TRIM24, POTEF, MALL, NSMCE4A, DNAJB14, ENOPH1, HNRNPDL,
GIGYF2, UBA3, ZNF296, PRAME, P2RX2, SLC38A10, FAM163B, ITGA3, LYSMD4, BIK, CUEDC2, LNX1, TPTEP2-CSNK1E, FLII, ASF1B, SUSD4, TRANK1, TMCC3, LYPD4, TNFRSF10B, ZSCAN18, SOWAHD, REEP6, ANKS1B, HINT2,
MYBL1, ENPP5, ALG12, CELF6, YPEL4, SYDE1, GRB14, RNASEH2A, NADSYN1, RPL28, LPCAT4, PLTP, BARD1, RNF122, SLC9A7, EGLN2, ZNF57, FAM193A, MCAT, RBFOX2, CBX4, KCNJ8, TEAD4, CORIN, TRIM62,
EFHC1, MEF2D, SHROOM1, ACTN1, BCAR3, EIF4A1, COPS3, TBC1D1, HS3ST1, MLXIPL, DDI2, SPOPL, INTS6, PTPRD, EBF4, NOC2L, STAB1, LRP8, ETHE1, NUS1, GPM6B, PRDX3, RAB8B, TMEM178B, PYDC1,
ZDHHC20, SGSM1, ZC3H12C, CYS1, KIF21B, SOCS3, GALNT15, PJA1, REEP1, ABR, SLC16A11, OTP, ELAVL1, METTL21A, HSD17B8, RARG, PITX1, UQCRFS1, ACER2, R3HDM2, KLHL17, VPS37D, CHKB, LPAR3, ELOVL4,
RNF139, MRPL41, U2AF1L4, PSENEN, KCNH4, ANKRD52, NPTXR, EPB41, MTUS2, KLF2, CAMSAP1, GTF2IRD2B, PKP2, CCSER2, GLP1R, SLC39A7, TMEM200B, TEFM, SCRIB, ERC2, TRPT1, RIMS3, SLC9A5, TCF20, SCGB1A1,
REXO1, LRRC20, CARNMT1, PDGFB, PDGFA, SRSF2, TCEA3, DBNDD2, TSPAN12, NHP2, ASAP1, MSTO1, NLN, SFPQ, UBE2O, PDPK1, TFAP2C, SLC6A20, CARHSP1, JAG1, SLC15A1, IMPDH1, TMEM50B, INSYN2A, POU3F2,
PICALM, XRCC1, ST20-MTHFS, UGCG, CELSR2, ENOX1, PLPP1, SLC26A8, ST6GALNAC4, BAIAP2, RETREG3, PAG1, RGS19, OPRL1, TTF2, CARD16, ITGA11, ELFN1, RASA3, CAPN15, HES2, ESPN, TKT, PXMP2, PTPMT1,
ACTA2, ID1, PROC, UBE3A, INPP5F, IL4I1, SLC22A31, STBD1, SERTAD1, ASAP2, C2CD2, EFR3B, HYCC1, SUPT5H, RPS16, ZNF574, KIF9, RAB35, NAA10, ARHGAP4, CELF1, HOOK1, PCED1A, VSX1, CHADL,
NEK1, AMDHD2, KCNB2, PIAS3, SEMA4A, XPNPEP1, LDLRAP1, SBNO1, VAV2, S100A10, CLYBL, ZNF385A, PIKFYVE, ADRB1, KIF26B, CD163L1, OSTF1, CDC25C, PRKX, CDPF1, B3GLCT, PPHLN1, YAF2, GOLGA6L10, PBX2,
ZNF652, TRMT61A, RASGRP2, MAP6D1, GRIFIN, TNFRSF10A, HDGFL3, SMG7, PLEKHN1, SLC52A2, HAPLN4, NBEAL2, PRKAR2B, ZYX, EFNB3, SPMAP2L, XXYLT1, SNX21, TNNC2, DMXL2, COL24A1, KIAA1755, KMT2A, SCRT2, LRCH4,
IRAK1, SURF1, GPATCH8, RINL, DCDC2, SUN2, DNAL4, PTPRN2, IRS1, EN2, PCDHA4, PPDPF, CDK17, FOXD1, SF1, PDLIM1, FAM25G, GMPS, NTF3, BEND4, SMG1, ZDHHC23, RGL3, GRM2, PAPSS1,
RRP8, ILK, NANOS2, ELOVL7, PSEN1, INAFM2, ZCCHC3, CRY1, ZER1, ITPKC, NOL10, ZNF511, ABCD1, MAFG, ILKAP, NDUFS3, COX17, CALCR, EGR2, MLLT3, SCN5A, RECQL4, SHISA8, NME3, NXPH3,
CHAF1A, MFSD6L, MAPK15, MYO18A, OGDHL, PLEKHH3, NT5DC3, FAM124A, MLKL, ZBTB20, XKR7, SORL1, ZNF512, AP1M2, CARMIL3, USP24, MKRN1, PKD1, PLEC, CBFA2T2, BEND7, TBC1D24, TMEM40, KRTAP4-8, EMP3,
ARHGAP22, BLM, CORO2A, RFNG, TMEM158, GPR27, TBC1D10B, MAPK11, NPC1, GOLGA6L6, HDAC5, PLA2G15, CAMSAP3, RGPD3, TMEM263, CNMD, CLTRN, AKIRIN2, DCTN2, ZNF687, OTUD1, BMF, LBX1, RAB11FIP2, ANKHD1,
MED14, NPAS4, KCTD9, CAVIN3, GPR180, GEMIN6, SRSF7, NR4A2, PIGW, DNAJC1, EVX2, EGR3, SIX1, ASDURF, SCN4B, ZNF600, DRD4, ARHGAP26, ING1, BACE1, SUCLG1, DLST, RASSF7, MCEMP1, CYP26A1,
ITM2C, MCM9, NANOS1, MEIS1, RAET1G, ADARB1, DCAF15, TRAPPC2L, MRPS26, GABRE, WDR35, KIF27, C2CD5, NKRF, AKAP9, VILL, WT1, MXRA7, CDC42EP4, BEND6, APLN, ZNF628, APAF1, IKBIP, KISS1R,
ANKRD37, MAPKAPK2, PRSS50, ADAM8, KCNV1, HMGCL, ZNF253, DAND5, FHOD1, POMC, GXYLT1, CCBE1, KIAA2013, PTMS, CLSPN, CCZ1B, GPR137B, UACA, USP46, MRPL40, STAT3, TBX5, SLC25A15, DPP8, ITPK1,
ACAP3, NINJ1, ZNF705B, TMEM11, HMGCLL1, DTNB, MARCHF3, PRXL2B, PPIB, CELF5, AAMP, HIBCH, HIBADH, GVQW3, KANSL1, FAM193B, LRRC27, XYLT1, CPLX3, KCNK3, ABHD14A-ACY1, PCDH7, INPP5A, HPSE, SPATA17,
WBP4, IRF8, LMTK1, POU4F1, TMEFF2, NUDT21, KCNG1, TWIST1, PPP3CC, SLC2A1, HAS2, TMEM220, KCTD17, MARCHF11, GAP43, PLXNA3, ABCB9, TMEM14A, PAFAH1B2, MTMR9, PTS, LIG4, NR5A1, CFAP46, DPYSL3,
ABI2, SSH2, RPS6KL1, TTC9B, KCNQ5, SLC37A2, WDR90, FBXL20, RGS17, NES, HES5, TEX12, MED29, PTGFRN, FLT3, CIRBP, CSRNP2, COLEC11, XRRA1, SPCS2, MEIS2, TNFRSF1B, NOG, CSMD2, PITRM1,
YWHAZ, ZBTB2, EFHD1, N4BP2L1, FOXI1, CAMSAP2, YPEL1, ERLN, SLC41A1, RAPGEF2, LHX4, ATXN7L1, LENEP, H1-10, TP53INP1, PDCD2, PAK4, COA8, GNB2, MORN3, SYT2, CPNE2, SPTAN1, RND1, FZD9,
TMEM59L, GLTP, BCKDK, DLX2, SLC22A17, NTSR1, ZNF611, MYRF, TINAGL1, DYRK1B, BUD13, KIAA1614, PXDNL, H2AC19, CCNO, PACS1, RHOT2, TRIM67, AGO4, DENND5B, ICA1L, ARID3C, SCARF2, ODF2L, SREBF1,
IPO4, TPM2, VGF, ISM2, YWHAH, INTS4, DHFR, S100A13, CENPS-CORT, FAM234A, CARMIL2, WARS2, USP3, SSTR4, ROBO3, HESX1, ARSA, ATG3, MAJIN, FBXW5, PDCL, PSG6, FBF1, SLC1A5, LHX9,
RUVBL1, POU6F1, P3H3, ZBTB18, RGPD6, CTXN1, PPP1R15B, MRPL18, STK40, MRPL51, THOC2, HOXB4, BAD, METTL8, GATA1, COG2, FOXS1, RALGAPA2, ZFYVE9, PRR5-ARHGAP8, NDUFB11, NTRK3, SNX16, PLCE1, SLC8A3,
TPBGL, CASKIN1, ST6GALNAC2, CLCN6, CSNK1G2, KCNC4, PCBD2, AP3D1, PHF12, AKAP1, KCNA6, AHDC1, CORO2B, MLEC, LEFTY2, NKX1-2, ARHGAP6, TGIF2-RAB5IF, RABAC1, PUS1, SQSTM1, HSF1, BOP1, ITGB3, NDUFA10,
LRRC10B, MYCL, TNFRSF21, SIPA1L1, CDCA2, SOCS1, PIP4K2A, ATP8A1, TSPAN32, GAB2, ZXDA, CASKIN2, HMX3, KCNT1, SENP7, SLC25A21, LIX1L, SUPT20H, HLF, SLC35H1, MATK, FOXP1, MSX1, LEF1, KSR2,
KCNK17, FAM110A, KANK2, IQGAP2, ST14, RASAL2, QSOX1, AKAIN1, IFNL3, CCNP, TRAP1, FOXRED1, SRPRA, SEPTIN5, THOC6, GK, KCTD11, ADAP2, HIVEP3, CHML, NCOA3, RFX3, POMT2, FGF4, NEGR1,
UNC119, MSN, ATP6V1H, GCHFR, ACTC1, DNM2, SFTA2, OXCT1, WNK2, ZNF879, ZNF616, PPP2R3B, SHROOM2, TEAD2, APPBP2, MPZ, LARP6, EXOSC10, ATP6V0C, GJD2, PPP6R1, H2AX, CEP170, NYNRIN, PRC1,
PPY, BTG3, TCOF1, SORCS3, PKM, UBE2Q2, TOP1MT, SIGIRR, TBX6, STARD3, GARNL3, TEDC2, RTN4RL2, SORCS2, CASTOR1, PTRH1, GRHL1, SV2A, HCK, TLE1, RABL6, SLC22A12, SUN1, DVL3, SEMA7A,
TMEM208, RNPS1, SFRP1, TAB1, VAX2, CRMP1, PPP1CC, ZNF696, ANKRD13B, ADGRA3, GSPT1, DEAF1, ABHD17A, FLVCR1, MYMK, PEAK1, TMEM9B, CAPNS1, POLR3K, AURKAIP1, FAM228B, KCNMB4, CNOT10, SPTBN1, TMA7,
PRKDC, MCM4, CCDC51, BNIP3, PSMD1, SSX4, ENTREP3, ADAM12, MIA3, PPIE, FKBP2, USP39, PDGFC, FAXC, UBAC1, MTMR14, SCGB3A1, SLC66A2, ECHDC3, SPAM1, ANXA7, KLF16, GSG1L, SRFBP1, GRM4,
ARC, MEAF6, SOX21, CNFN, MACF1, PILRA, IL23A, ZC3H3, ADGRB3, TMEM266, SMIM24, HELZ, GRIN2B, FRS3, DOCK2, BHLHE40, UTP18, KRT7, VENTX, ACVR1B, CD37, FKBP5, ITGB4, LIN28A, PLXNC1,
FOXA1, MICOS13, CBX8, RAP1GDS1, BCL6, EML4, HERC2, BCL11B, KCNK12, AJAP1, PEDS1, SLX4, KCNA1, ZNF852, TRIM29, KIRREL1, LRRC4, APOE, SEZ6L2, GDE1, BLTP3A, EMP2, TBC1D25, CSAD, CFAP97,
A4GALT, TIMM29, SNAP25, GINS4, GZF1, POU3F3, TENT4A, CISD3, LSM14B, DLGAP3, HEG1, LGALS12, RABEPK, PIK3AP1, DNAJC3, CHIC2, ZNF703, GRIN2C, CHST12, LATS2, BLACAT1, HOATZ, SMIM7, ARHGEF35, ST3GAL1,
ENTPD8, RCOR2, AGTRAP, CD40, C1R, MOGAT1, CACNA1H, APOC2, KRTAP5-11, ZSWIM6, HYI, DACT2, FAM114A1, SLC35E4, CHLSN, FAM20C, SAP130, HOXD11, DESI2, SENP3, CERCAM, CABLES2, NEMP2, MIER2, SESN1,
CEP57L1, VARS2, EFEMP1, GMDS, EP300, OBP2A, MPC1, NECTIN1, LRIF1, ARMH1, CSMD1, WNT11, CACNB4, TDRP, HS3ST3A1, RNF39, WHRN, RETREG1, MNX1, CHTOP, PAH, GNAT2, ZFYVE27, HCN4, DKKL1,
TRIB1, HS3ST4, STIMATE, STIMATE-MUSTN1, CD72, SUSD2, PRNP, FBXL8, FEZF2, ZNF654, KRTAP4-6, NUCB2, RGS10, KCNQ4, TBKBP1, FZD4, CRACD, ARHGEF5, CSKMT, DECR2, GNG3, CDK2AP1, ANKRD34B, CXADR, BMPR2,
ATMIN, FEZ2, TTYH2, RNF44, MYLK, RTN1, TMX3, CCDC102B, SLC16A2, TMEM214, RAB3GAP2, MSANTD3-TMEFF1, GOT2, SALL4, RND2, RC3H1, UBE2W, LYSMD2, TMOD2, TRIM65, USH1C, ASTN1, ART5, SYCN, OLFML2A,
ASCL1, DPP4, TIGD3, GOLGB1, GOLGA3, NALF2, TNS2, SUV39H2, EVPL, ACOXL, CAMTA2, PODXL2, DMRTC1, USP9X, JAG2, MOAP1, LYSET, PLEKHM1, CSNK1G1, TAPBPL, MINDY4, RECK, FOXI3, ERGIC1, BOLL,
GCGR, KRTAP4-11, FRMPD1, SLK, DNASE1L1, CD320, ARHGAP10, SYNGR2, CIMAP1B, ADNP2, TTC3, PIGP, GUK1, IL3RA, APBB1, BSCL2, EPB41L2, FBXL15, MAPK8IP1, POLR2J2, POLR2J, AK2, PRKCQ, EDC4, ZNF414,
TDRD7, BMPR1B, RICTOR, RTL6, NYX, LRRC8E, PDE4C, AFAP1, CRYBG1, GOLGA6L24, GNG7, GID4, PPP2R3A, KREMEN1, KRTAP2-2, ACD, NUP62CL, DNAAF6, GSK3A, RUFY2, DHX33, DGCR2, HMGCS1, HAUS1, ATP5F1A,
FOXD4L1, PDE8A, ZBTB46, MOCOS, SIX5, SFRP5, AMOT, CLIC4, CPOX, PPP1R2, NUP188, ERG, GPR137C, GPR156, PYM1, CDC27, NAAA, SYNJ2, RBM15, MTPN, SLC37A4, TCF25, TMEM50A, OSTM1, NR2E1,
ZCCHC24, PCNP, ABCC4, TFCP2L1, RELL1, NXPH4, TENM3, RUNX3, IL22RA1, FBXL6, EEF1B2, NDUFS1, GABRB2, TACC3, FBXL3, TADA3, MYL6, ERH, SLC39A9, TP53I11, ESYT2, CT47A7, ISG20L2, APLF, DCAF12,
ZNF407, MCFD2, USP27X, RNF157, GLIPR2, PPIL2, E2F3, DRD2, RBM22, MKRN2, MTMR11, SLC25A43, SGTA, SYNPO, SDC1, DEPDC5, BEAN1, ZNF502, IGFBP4, BCL9L, NF2, TMEM231, AMN1, TPM4, ZMPSTE24,
SDCBP2, NINL, ZNF816, FBXW7, HEY1, RUMY1, TLE6, NADK2, PTGR1, LBX2, CARS2, SPMAP1, NID2, PARP9, PNMA2, KCNN2, PCMTD2, FAAP24, MTCL3, NRARP, TUBA1B, TMIE, MCM3, H2AZ1, CEND1
